ZNF419 (Homo sapiens): relations recorded in curated interaction databases

ZNF419 interacts with CUL3 (BioGRID) [PMID 35563538]; CYSRT1 (IntAct/BioGRID) [PMID 32296183]; FYN (IntAct) [PMID 31413325]; KRTAP10-7 (IntAct/BioGRID) [PMID 25416956]; NOTCH2 (BioGRID) [PMID 33961781]; OPTN (IntAct) [PMID 32814053]; SHMT2 (BioGRID) [PMID 22658674]; TRIM39 (IntAct/BioGRID) [PMID 26186194, 28514442, 33961781].